Disease: Polycythemia Vera
Species: Homo sapiens
Database: DisGeNET, all sources
UMLS: C0032463
Class: Neoplastic Process

Score 0.3 or more (8):
- JAK2 (Janus kinase 2)
- JAK1 (Janus kinase 1)
- MPL (MPL proto-oncogene, thrombopoietin receptor)
- TET2 (tet methylcytosine dioxygenase 2)
- IFNA2 (interferon alpha 2)
- SH2B3 (SH2B adaptor protein 3)
- HBA1 (hemoglobin subunit alpha 1)
- HBB (hemoglobin subunit beta)

Score 0.1 to 0.3 (8):
- ELANE (elastase, neutrophil expressed)
- ABL1 (ABL proto-oncogene 1, non-receptor tyrosine kinase)
- BCR (BCR activator of RhoGEF and GTPase)
- CALR (calreticulin)
- CD34 (CD34 molecule)
- EPO (erythropoietin)
- IFNA1 (interferon alpha 1)
- CD177 (CD177 molecule)

Score below 0.1, mostly text-mined (275):
IFNA13, ASXL1, EPOR, IDH2, NFE2, STAT5A, IDH1, SRSF2, SOAT1, STAT5B, CSF3, FGFR1, G6PD, IL6, KIT, BCAM, MDM2, TP53, VEGFA, SOCS3, AKT1, BCL2, CBL, CD63, CSF2,
ETV6, EZH2, F5, GATA1, NR3C1, IGF1, IL3, LCN2, MAPK3, PTPN6, NECTIN1, TYK2, HMGA2, MIR150, LINC01152, RN7SL263P, BCL2L1, RUNX1, CRP, CTNNB1, ACE, ATN1, DSG3, F2, ACKR1,
HLA-DRB1, IGF2, IL10, IL11, MMP9, MVD, MYB, PDGFRB, PRB1, MAPK1, PTX3, PVR, REN, STAT1, THPO, TLR3, TNF, SOCS1, IL18R1, EBI3, L3MBTL1, HAMP, FIP1L1, RBM45, ACO1,
ACTN2, AGER, AGT, ALAD, ALOX5, AMBP, APOA1, FAS, FASLG, AR, ARG2, SERPINC1, BCL2L2, DST, CASP9, RUNX1T1, CD1A, CD28, CD33, CD36, CD40, CD47, CD68, CDKN2A, CDR1,
CEL, AKR1C4, CHI3L1, CHIT1, CCR7, COX8A, CPOX, CYP1A1, CYP2B6, DNMT3A, DUSP1, EGFR, EIF2S1, EIF4EBP1, ELN, EPHB2, ERCC2, MECOM, FANCB, FLT1, FLT3, CBLIF, GSTM1, GSTT1, GYPA,
GYPB, GYPE, H2AX, HFE, HGF, HLA-A, HLA-C, HLA-G, HRC, IFI27, IFNG, IGF1R, IGFBP1, CXCL8, IRAK2, IRF3, ITGA2B, ITGB2, ITGB3, JAK3, JUNB, LAMA5, LGALS1, LGALS3, LIG3,
SMAD4, MCL1, MET, KITLG, MMP2, MTHFR, MUC2, MYC, NFIB, NFKB1, NRAS, TNFRSF11B, PAEP, SERPINE1, PDGFRA, ENPP1, PF4, PGF, SLC25A3, PIK3CA, PIK3CB, PIK3CD, PIK3CG, PLAUR, PPARG,
PTPA, MAP2K7, PRM2, PSMD9, PTPN9, PLAAT4, REG1A, S100A1, S100A8, S100A9, S100A12, S100B, SELP, SELENOP, SLC14A1, SP1, SPP1, STAT3, TAC1, TACR1, TAL1, TERT, TGFBR2, TLR2, TLR4,
U2AF1, VWF, XRCC5, CSRP3, SLC14A2, ULK1, NR0B2, TNFSF10, TNFRSF14, SOCS2, CFLAR, ARHGEF7, BCL10, CH25H, MYOM2, KLF4, GDF15, PPIP5K1, PTPRU, ZNRD2, DCTN6, HBS1L, LILRB1, DKK1, KANK1,
ACSL6, SF3B1, RIGI, DKK3, INTU, IL37, VPS4A, HPGDS, SGSM3, SETD2, IL22, ASCC1, TMED7, SLC22A17, ISYNA1, IL23A, GDE1, MAVS, ACE2, IFIH1, ROBO3, MARCKSL1, DERL1, CENPU, SPRY4,
L3MBTL2, ZNF577, SLCO6A1, TICAM1, PDIK1L, ERFE, JMJD1C, TICAM2, GSTK1, MIR125A, MIR143, MIR16-1, MIR16-2, MIR182, MIR223, MIR26B, MIR31, MIR34A, MIR451A, LUZP6, TMED7-TICAM2, FAS-AS1, BCL2L2-PABPN1, H3P23, H3P40
